Structure: pleural wing process
Species: Drosophila melanogaster
Database: Alliance of Genome Resources curated wild-type expression
Description: A process that extends from the pleural suture (FBbt:00004603) into the wing hinge where it arches around the axillary pouch (FBbt:00004745) and articulate with the 2nd axillary sclerite on the dorsal side of the hinge.
Identifier: FBbt:00004595
Parent terms: is a integumentary specialization; part of mesothoracic pleurum

Genes expressed here (2):
- Psn (Presenilin): (third instar larval stage, immunohistochemistry) PMID:19519249
- Ten-m (Tenascin major): (wandering third instar larval stage, immunohistochemistry) PMID:9142491
